Organism: Homo sapiens
Source: GTRD 20.06 (part 1 of 2)
Method: at least one ChIP-seq meta-cluster of the factor in the promoter, -1000 to +100 bp from the transcription start site

Bound genes (3316):
UBAC2, CDIN1, MSC, AK2, DAAM2, MS4A5, RNF111, PAH, SLC35E1, LOC101927661, AVPR1B-DT, SETBP1-DT, AP005131.2, ELMO2, MIR584, KRT7, LOC100506937, FAM153CP, LRBA, DNAJC2, ZNF860, WNT5A-AS1, CUEDC2, HSPA8P3, GHR,
PDK1, ZNF888, ENSG00000230492, ENSG00000261227, MTND4LP10, TLE5, FRMD6, ABLIM2, RARB, LNPK, ENSG00000251675, PPARGC1A, MAP2K4P1, PRTG, ENSG00000254275, TRAF3IP2-AS1, ZC3H12B, AL512598.1, DNAJA2, AL109914.1, NEDD4L, AOPEP, DIO1, CLEC12B, MTND4LP17,
SNX5, PRDM4, DLST, GREB1, ZP3, DLX5, ATP5F1A, LOC124902923, KIAA2012, LOC101927825, MIA2-AS1, ARL14, JADE1, PDGFD, AC091820.2, ENC1, ENSG00000213601, C10orf95-AS1, TNS2, HSPA12A, TXNDC11, ENSG00000261190, AL513324.1, LOC403312, SARM1,
RGS5, HPAT5, TSSC2, AC079305.1, LSM2, ADSS2, KCNJ10, ENSG00000263684, CTSK, AGPAT3, BCL9L, SDR16C5, FOXP4, ZNF233, GRAMD1C, LINC01331, ENSG00000259115, RPSAP31, AF233439.2, ENSG00000276530, MPP4, ENSG00000257803, GAD1, SNORA60, CCT5,
C1orf21, ENSG00000233367, AP004609.1, MCRIP2P2, ENSG00000231170, TNPO1, ENSG00000238279, SEMA6D, ENSG00000278962, LAMA4, SEMA3F, DDIT4, ATRNL1, ZNF324, ENSG00000251184, ACBD5, EMBP1, NUDT21, ENSG00000269646, ENSG00000239911, AC025259.1, RHEB, KLKB1, RAD23B, RBMXL1,
TMEM9, EXOSC8P1, MEGF8, ENSG00000283518, SMAD1, LINC01605, STX18, AC068196.1, WDHD1, AP003174.1, RNU1-47P, AC008686.1, RBM8A, IFT74, MAPK10, ENSG00000230570, RNU6-1069P, ENSG00000248222, MXI1, MIR122HG, RN7SL40P, FAM124A, KDM3A, ENSG00000215483, SNHG33,
STOML2, AL356309.2, ENSG00000260170, DZANK1, CYB561, REC8, ROR2, CDKN2C, CHCHD6, DEK, AP002856.1, ENSG00000231702, ENSG00000269019, UBE2D2, MYO10, HOXC6, ZNF793, NR2F1-AS1, AP003066.1, TRMT112, PHF6, DCAF8-DT, PHOX2B-AS1, BTBD2, PBX2,
SPC25, ENSG00000251234, AL163953.1, MIXL1, RGS7, ING1, AP4B1, PIRAT1, MLYCD, DUT, LCA5L, SDHAP2, GS1-279B7.1, PRRX2-AS1, LINC02482, ZNF780A, KEAP1, PDZK1, PACS1, CHIT1, TMSB4X, RBFOX3, NUP214, TBC1D9, LINC01989,
ENSG00000203709, RBCK1, CBX3, ENSG00000282978, INMT-MINDY4, VEZT, AC005592.1, LOC100131496, ENSG00000270252, AL158834.2, RAB17, CCDC186, TIAM2, PAN3, ENSG00000250398, SFT2D1, NVL, TEFM, NGLY1, IGLV7-46, DENND3, MLF1-DT, BACH2, HECTD2, BZW1,
KIAA1143, ENSG00000270111, MARCHF10-AS1, LINC00958, SRSF5, LOC105372295, PGK1, RNF217, SEMA4B, AC008592.2, MBD5, SMIM15, AC092675.1, SNORA84, MIR5698, DHODH, ENSG00000223586, LINC02609, AP000757.2, AL355526.1, SOCS2, ENSG00000230710, NEDD9, ENSG00000234261, BICRAL,
MIR3591, LINC02803, TK2, GPAT4, NUAK1, AP001893.3, FRAS1, YPEL5, HIVEP3, SDAD1, EGOT, DCTN5, NTMT2, AC069185.1, B3GNT5, ZFHX4, CHIC2, GARNL3, IGDCC3, SOX1-OT, NDRG1, ST7-AS2, LINC01780, MTND3P5, ENSG00000228572,
KCTD16, PSMA3-AS1, ENSG00000272721, ENSG00000269028, DDX60, ENSG00000205105, U2SURPP1, ARMH4, MICAL1, MAPKBP1, MTA2, AL022157.1, DNPH1, NFIX, ENSG00000254979, ATP6V0E1P4, RNF213, CFL1, NLGN1, NRP2, PPME1, AL033381.1, ENSG00000272162, NODAL, SRSF7,
CFAP74, CHKA, MTCO1P20, ENSG00000227854, TRIM67-AS1, GLIPR1L1, GSN, AC009806.1, SIRAL2, AC078880.1, LOC107984918, ARPIN, HNRNPU, TNC, PTPN14, MOSMO, ETV1, SH2D3C, LINC00575, TMEM106B, ENSG00000228437, EIF2B1, RNU7-55P, HECW1, ATF3,
FOXD3-AS1, AHI1, ENSG00000258592, TRPV4, UBE2E1, LGR5, TCF7, ADCY3, CCNL2, TTC7B, MRTFB, VPS41, FILIP1L, AVEN, EHHADH, ENSG00000237990, ARHGAP26, ROCK2, PKD2, CCDC33, GSE1-AS1, PPP2R2C, ZNF232-AS1, EYA1, GRSF1,
TTC9, GFPT2, ENSG00000279288, AXIN2, ENSG00000277524, AC093904.1, CLSTN2-AS1, STX6, SLC27A1, MTND3P17, FADS6, TIGD1, UROD, WHRN, SLC24A1, TBC1D4, AL031658.2, BMP2K, SYMPK, CFAP92, LINC01635, TLE4, SNHG11, IFT74-AS1, TMEM18,
IRAG1, ENSG00000257648, ARPP21, FYN, ENSG00000264340, DUTP3, SULT6B1, MIR302C, GNAI1, AMOTL2, SUPT6H, SRSF6, GPN3, OPA1, TBC1D24, MTCO1P49, AFF4-DT, UBE2L6, AC022447.3, CDIPT, ENSG00000240777, CEACAM16-AS1, LMCD1, SS18, LINC01871,
ENSG00000234690, CASC3, CNTNAP2, RNU6-1305P, WSCD2, AC104187.1, FADS3, SACM1L, AC005920.1, ENSG00000257847, ENSG00000223282, SVIL, ADD1, PERP, TMX3, WLS, TOMM5, C3orf62, LINC02192, KLHDC2, LRRTM3, AL354919.2, ENSG00000241146, EXPH5, SEMA3D,
KCNK1, SLC25A12, ENSG00000271596, KATNAL2, ANGPTL8, ARHGEF15, FNDC3A, PARD3B, TCL1B, ENSG00000279845, CNDP2, ENSG00000280778, C17orf75, TANGO2, ESRRG, ENKUR, ZNF184, ENSG00000253507, EMC1, FEM1C, TRPM3, IFT38, MIR145, ADGRE5, ZFP36L1,
IL17RD, C14orf39, HMGB1P7, SHROOM3, GAD2, BEX4, NHSL1, LRP2, SERINC3, ENSG00000283627, AC055811.3, RAF1, AC002094.2, LMNA, AC099063.1, HHATL, HNF4A, RBMS3-AS3, ENSG00000258529, MS4A3, AP002802.1, TTC39C, TEAD1, RAD21-AS1, METTL25,
LOC107986453, ABHD4, ACADSB, SUCLA2, MIR2117HG, ENSG00000282199, BZW1-AS1, LINC01203, EXOC4, CLYBL-AS2, TP53I11, CDH8, ENSG00000267691, PLEKHO1, RIOX2, BLTP3B, TMEM14B, AFF4, RCN1, KCNT2, AC004448.1, C5orf24, NCK2, CDKL1, ENSG00000240774,
ATXN10, ENSG00000257951, BMPR1B, ENSG00000250257, HSPBAP1, CHAF1A, TOM1L1, PMS1, BTF3, STK32A, SREBF2, PRKAG2-AS2, ADH5, VDAC1, CASC23, HYLS1, AC068790.6, ENSG00000259347, VARS2, MUSK, INMT, CTSH, SRARP, CADPS, LINC02882,
ENSG00000260837, CLDN7, USP2-AS1, ZNF490, ENSG00000271357, ENSG00000272921, NCOA7, PLEKHB1, TPM3, ACTN4, SNORD118, NUSAP1, TRIM5, AKTIP, AC105137.2, IMPA2, RSRC1, OCIAD2, DHRS4L1, KLC4, CSF3R, SPAG4, COL9A2, RNU6-724P, DAZL,
RN7SKP61, GRID1-AS2, RNF7, CCDC59, L3MBTL4, ENSG00000203546, AP3S1, SKOR2, LINC02418, OR13A1, SMAD7, LOC124906379, AC022509.4, CLN8-AS1, CREB3L2-AS1, ENSG00000267452, MTCO3P5, NOS3, TLE2, ENSG00000260537, SGO1, CALM2, IFITM1, DOCK6, SKIDA1,
TMED2, PAX6, RN7SL837P, AL390037.1, ENSG00000279852, KLF7, GPR37, ULK1, SMPD4BP, ATP13A3, CCDC86, ENSG00000249333, ZNF230-DT, IGSF11-AS1, AL121578.3, SKP1, LOC107984010, DUSP16, AC092119.3, ENSG00000270874, ZNF875, ALG13, HNRNPA2B1, MIX23, CHRNA1,
SEPTIN4, UNC79, GGNBP2, ESYT3, AC010605.1, LINC02751, COMMD2, ENSG00000237021, HOATZ, AC092652.2, FYTTD1, KCTD21-AS1, ADPRH, ERCC6, RHBDD2, PRIMA1, ENSG00000233098, PRSS2, NAA40, GMDS, KCNK15, CUEDC1, TARBP2, RN7SKP125, NEDD4,
C5AR2, EIF2AK3, PIM2, PPP2R2B, PIPOX, DHDDS, ASB15-AS1, WDFY1, BUD23, RPS11, SHISA9, SEC14L1, ADAP2, ARHGEF7, PDPN, ENSG00000257060, ZNF224, MTHFD1L, ABLIM1, RNU6-1031P, FAM81A, ADGRL2, ENSG00000232663, LINC02955, LARS1,
LOC105377543, AC010976.1, ALG1L3P, PAQR5, DHDH, PCAT18, LAMB1, RN7SL602P, RBM46, SRP72P2, LRFN5, Metazoa_SRP, WT1-AS, LINC00310, ZMYND8, MAN2A2, SLC38A4-AS1, LHX2-AS1, ENSG00000231648, MIR4764, GATA6-AS1, GTF3C4, PPP1R11, NETO1, CEP63,
MAN1A2, ENSG00000182621, TRPV3, HHAT, PRKAR1B, VAMP8, LOC112268411, TBXAS1, TBXT, GSC, SP8, ENSG00000251614, TLR4, CTDSP1, AC008641.1, PDE4C, ENSG00000228918, AC084781.1, ANKHD1, SGPL1, ENSG00000249152, RPS25P7, SLC37A3, DGKD, PROM1,
CASC11, PROSER2, ENSG00000279591, ZNF57, HIF3A, ASAH1, INPPL1, DPYSL2, DDX54, AC105271.1, SDE2, CYP26A1, CYB5D2, GASK1B-AS1, BCR, KLHL28, ENSG00000254789, ENSG00000279137, ENSG00000243276, AL031773.1, MRM3, ENSG00000236248, TTC9-DT, PLBD1-AS1, ENSG00000244879,
DHX32, RPL19P3, ENSG00000236437, METTL14-DT, LINC01549, OTOG, LINC01920, ENTPD6, LOC105371129, APOBEC3D, ZNF793-AS1, RN7SKP43, HNRNPCP8, ARHGEF18, DACT1, ENSG00000237528, RPL15P11, PAWR, LINC01391, WEE1, LINC01825, AL591167.1, LINC02325, RN7SL178P, RNU7-88P,
COPB2, TBL1X, ENSG00000232412, KIF1B, ENSG00000144455, FAXDC2, DOCK7, MYOM1, SCGB1D2, ZBTB40, ALDH7A1P1, ORMDL1, NCKAP5, RIMOC1, SP5, RAB11FIP3, ENSG00000279502, ENSG00000275646, LRRC7, SLC46A3, EBF1, RARG, AC016700.3, FNDC3B, CCNI2,
ZNF3, ENSG00000259348, TCF7L2, SLC66A3, POLR2G, IFI16, SRC, AASDH, TMEM222, LIX1L-AS1, FGD4, TM2D3, PTGES3P5, RAD52, NPM2, STARD13, LINC02328, VWA3B, TAF10, SNAP23, AL132655.3, LOC102546299, MALRD1-AS1, YARS1, AC104071.1,
AFP, AFF1, ENSG00000240875, LOC124906209, FAM184B, IST1, SETD3, ENSG00000188223, ANXA6, ENSG00000178882, ENSG00000266184, LINC01581, REV1, SLC9A8, EVC, TRBV30, LSAMP, ZBTB16, CYP1B1-AS1, PAFAH1B1, CCNE2, LOC105377438, ENSG00000250341, LINC01303, ZNF680,
VIRMA-DT, AL359682.1, ASCL1, FAF1, NET1, WWTR1, ENSG00000274637, MARCHF5, WRN, AC118755.2, ZNFX1, ZEB2, ENSG00000250393, KBTBD2, MIR4803, TOP2B, GNA12, ABCA8, DHX35, FHL1P1, ENSG00000251526, AC026355.2, STAG2, ENPP2, MTHFR,
AK4, FOXP2, KAT6A, CHST15, KIFC1, LINC00323, CXXC1, MIR9-1HG, STX17, GTF2B, ENSG00000243193, AC020922.4, PSTPIP2, ASIC2, C6orf141, LNCMB1, ARHGAP22, MORC3, KIAA1671, MIR3529, AL590705.1, LNC-RHL1, SLC4A8, LENG8, STX11,
AL022315.1, PCID2, DAP3, DTD2, METTL8, NWD2, RNF32, AL157392.5, SGMS2, FABP5, ENSG00000233236, EPN2, MANEA, CHD7, LRP4, LINC00658, WDR54, AP003501.1, ENSG00000159216, AP000879.1, MAP3K4, CILP2, SLC2A14, BAMBI, AC007405.2,
SASH1, STAG3L3, LEPROTL1, STRIP1, GAL3ST1, PKM, ENSG00000279199, LINC00640, LHX1, GATA6, SETD2, IER2, ENSG00000279275, MUTYH, ENSG00000232793, NQO1-DT, SMCO4, ZHX1-C8orf76, DLGAP1-AS6, EXT1, ENSG00000274527, SH3BGR, AC091044.1, AOX2P, AF111169.2,
ODAD4, USH1C, CENPM, SHE, AC023509.3, WDR49, CDH10, ENSG00000272192, RPS20P29, RPL31P38, ENSG00000278400, LINC02024, RN7SL333P, TEK, ICE2, ENSG00000280223, SERPINA3, SLC12A4, HEY2, AC093620.1, LINC00467, ACVR2B-AS1, ENSG00000204422, SH2D4B, TOP3A,
PSME4, RNF103-CHMP3, ENSG00000232951, AC015961.1, MIR4661, MTCL1, ENSG00000258107, SETBP1, C2-AS1, LCMT1-AS2, CRAMP1, ENSG00000248231, NOC4L, VILL, ENSG00000249367, ZNF550, ARPIN-AP3S2, LDLRAD4, UPP2-IT1, ORC3, NEK2, ENSG00000201533, GPRC5B, AFMID, OLA1,
TLE3, MKRN1, AACS, LUCAT1, ENSG00000243016, AL445490.1, RGS12, PPP2R5C, SLC17A6, DKK4, TAF3, ENSG00000272274, PLCD4, LINC02516, PSORS1C1, METTL14, SAP130, CA14, LOC105375750, SPATA3-AS1, SPINK13, AKR1C3, AC104123.1, WDR4, CHURC1,
FAM21EP, LINC02716, LEFTY1, ENSG00000282960, IL17RC, ENSG00000278964, RUBCN, STX5-DT, SEPTIN4-AS1, PFKFB3-AS1, SRXN1, ELFN2, GMEB1, ENSG00000250229, LINC03098, ENSG00000250339, LRRIQ1, GRM1, CRIPTO, AC020656.2, RESF1, ISL1-DT, RAB36, TAS2R7, AC135048.2,
WDR25, CELF2, ENSG00000242178, CLSTN3, LOC124901861, NEXN, TFAM, ETV4, ENSG00000188850, ENSG00000258633, SCARNA6, CSGALNACT1, PBX1-AS1, TIMM44, TMC4, RNU6-317P, ID1, MTMR14, ELAPOR2, MECOM, POU2F1, SNX12, PSD2, MLLT10, MTCO1P18,
HOXA2, IL23A, GLS2, SLC22A2, FAM13C, SCDAL, EOGT, ENSG00000271275, PLAC8, TPD52L2, AC034223.1, MEIS1, CKS1B, MSH5, PARD3, STAU2-AS1, MIR3169, ADAM10, PSMC4, LINC02777, ELF3, AC106053.1, CENPA, ANKDD1A, CHN2,
AMBN, STAG3, INPP4B, H1-2, NKILA, ROR1, PLRG1, MACF1, FIRRE, PLEKHG3, EIF4A1, AOAH, CHD9, ENSG00000119812, LPIN3, SLC37A4, KLHL4, SIN3B, ADGRG6, MTCO1P15, ENSG00000231304, AC011479.3, PDE1A, THNSL1, ENSG00000273870,
LINC01315, SGIP1, SYT16, SEPTIN1, BMAL1, PITX3, MAGOHB, ENSG00000268858, NLRC5, CCN1, PIANP, AP003064.2, HNF1B, ZNF865, ERI3-IT1, EED, AC023137.1, SPOP, FAM117B, RASSF6, ZNF28, PABPC4, TRAK1, AL160411.1, CLASP2,
NANOG, PREX2, IDO1, MGME1, LOC124900291, AC105345.1, AC099509.2, RBPMS, ADAMTS17, AC120114.2, LINC02465, ITGA9, TCN2, SRR, RN7SKP9, PIK3IP1, THUMPD3-AS1, MIR302D, GPC1-AS1, REXO2, GMNC, TMPRSS4, ENSG00000248538, ENSG00000224685, AL139412.1,
ENSG00000233639, ENSG00000186854, AL354861.3, MACROH2A1, MUS81, ANKRD49P2, KLHL6, DCANP1, PES1, TANGO6, ABCD3, ENSG00000249519, CCR8, ENSG00000261485, ENSG00000230739, ENSG00000226074, ENSG00000267174, PLEKHB2, RN7SL180P, VIRMA, COA1, ENSG00000282836, FXN, ZNF763, PLXNC1,
AP2M1, SCAND1, BMP4, ENSG00000259738, AC005618.1, SRRT, IWS1, RPL32P20, CTAGE7P, ZFAND6, NECAB3, CNN2, KLF15, AC091179.1, TNFRSF10B, ENSG00000255666, FDXACB1, FNDC5, DOCK4, MIR302CHG, HECTD1, RTBDN, PPIAP46, ENSG00000178636, RNASEH2B,
NOCT, SEPTIN9, VGLL2, CFDP1, PRPH2, RBM6, TXNRD1, IVNS1ABP, AC113391.1, MLF1, SLC16A5, LINC01508, SETD5, CAGE1, CCDC192, LINC01990, SNORA74A, LINC01206, FAT1, FOXS1, BLOC1S6, MTCO2P20, RINT1, C9orf85, ELF2,
MPPE1, ENSG00000255552, FGF1, CAVIN3, SLFN12L, ENO3, ZFHX4-AS1, YBX2, FAR1, AC020980.1, ACSS3, YIPF4, ENSG00000235945, SP2, ELAVL1, PNMA2, DRAXIN, ENSG00000253379, RBP5, ENSG00000225165, AP002856.2, RGMB-AS1, MTNR1A, FBXO16, PTGER2,
NT5C2, ENSG00000264458, PILRA, ARID2, VAC14, HS3ST3A1, SMIM14, ABCA15P, GTF2H1, AL135999.3, LMNTD2-AS1, TFAP2A, HADHA, ADA2, HESX1, RPL23P11, UMODL1, CYP2C8, EYA3, FAM216A, BUD31P1, AC091705.1, FBP1, RAB43, GDF5,
SMIM14-DT, AC109471.1, NT5DC3, AZGP1P2, ACAD11, DLC1, GDF3, ENSG00000233170, ANKS1B, LINC00472, ENSG00000224666, JUP, SNORD114-23, LOC124900267, KIFBP, ENSG00000253771, E4F1, ENSG00000250376, PRKCE, RNA5SP373, S100A16, COL1A2, ENSG00000259084, FGA, CABLES1,
EGLN3, SEMA3E, RNF19A, ENSG00000231147, DMTN, ATP9B, CRX, FGD6, PRSS1, REPIN1, MITF, HMHB1, AC116035.1, ENSG00000255267, ENSG00000177337, LINC03033, MIR4277, CTDSP2, GMPR, ECE1-AS1, KIF26B-AS1, DOCK2, AC055717.2, LRIG3, AL445248.1,
MEI1, ZNF217, NRG3, PRELID2, CCL3-AS1, KLHL15, ENSG00000214298, MAP3K13, FOXG1, MPP1, GADD45B, AJ009632.2, CCDC174, GTF3C2-AS2, DCUN1D1, SNX18, PPIL4, BTNL2, ENSG00000240063, ENSG00000260782, AL158207.2, PACRG-AS1, PLA2G3, NCOA7-AS1, S100A10,
SLC2A3, MIR3651, BRD7, CTSC, ANKRD63, ENSG00000250678, TMEM14B-DT, BDNF, FOXJ1, LIN28A, FBN2, GTF3C2, CCNG2, PRPS1, KCNJ5, POLA1, LOC124905119, AC068790.2, TAGAP-AS1, BBX, HDAC2, SNX13, LOC100507562, SORD, ZIC1,
GNG10, LINC01696, AC082651.4, ZNF746, ARID5B, ETFBKMT, FBRS, ENSG00000259899, PRDM1, LINC02204, SFRP1, ENSG00000226900, IFRD1, APP, RALB, DPP4, ZNF713, ENSG00000277119, NCAPD2P1, RPS20P28, LOC101928782, GPR137C, ENSG00000280264, COX4I1, ANAPC11,
AC024579.1, GSTM2, SULF2, LYVE1, DST, LOC124904242, P4HA2, ENSG00000272297, SENP5, ENSG00000274973, ALG8, LINC02947, MIR2278, GABRA2, RNU6-953P, AP000697.1, SLC30A3, MAP2K6, MIR6815, NAALAD2, RGMB, MMRN2, ARFGAP2, PALB2, MRC2,
ZNF439, TENM2, TRBV2, PALS2, PEX11B, CCDC27, SMAD5, AC122719.2, SNX19, PTGIS, AGAP3, AL391863.2, ATP6V0D1, AC004830.2, ZNF383, AC025271.3, SUV39H1, FAM151B-DT, DENND1A, RASSF3, GAS2, NR2F6, MXRA8, SLC25A45, ITM2A,
SEMA5B, TSKU, MYC, AC084018.2, RNU6-411P, CHODL, ENSG00000272752, PRR15, ENSG00000256969, PDE4B, OPN5, OIP5, LINC01445, DLEU2, CAPN2, ADAMTS9, C2CD3, SEC11A, AC125603.3, TMEM123, ENSG00000243295, ROCK1, RNU6-328P, CAV1, COL13A1,
GAL3ST2, ENSG00000279692, UBE2V1P4, MTMR11, ENSG00000236352, CYTH2, THAP8, ALOX15P2, ENSG00000259088, MKX, PNKP, SND1, ENSG00000236156, GLRA1, JARID2-AS1, TFB1M, GSTA4, SHC1, LDLRAD4-AS1, ENSG00000280186, PDE4D, ENSG00000213574, AC004771.4, EEF1DP6, MIR648,
ENSG00000281676, SPIN2B, ENSG00000279320, DYRK4, LOC101927410, BAHCC1, HOOK2, ZNF436-AS1, OVOL2, ENSG00000206120, BRI3, HOXD3, YWHAG, RUNX1T1, ENSG00000279340, MAGED1, MDC1, ADAMTS3, PCDH1, LTBR, SMAP2, GALNT13, ENSG00000226965, TNFAIP3, ENSG00000251151,
GNPTAB, AC084871.1, FGF13, SSNA1, ERICH1, TMEM11, PLS3, PTMS, ENSG00000228703, MRTO4, ENSG00000273674, AKAP2, ADARB2, ARAP3, RYR3, TP53, LOC105372480, CLU, SPATA3, ID2-AS1, TRIM65, BOD1, KYAT1, PKP4, ACLY,
POU2AF1, LOC101928937, ZDHHC22, SORBS2, SYNPO2, ENO1, MECP2, DROSHA, STAP1, HDGF, NR2E1, AL359258.2, ENSG00000253981, WDFY3, ENSG00000257390, LINC01933, TRPC7, AC073987.1, KCNAB1, FOXN3, MRFAP1L2, CLDN10, KLHL3, AFF3, GPA33,
AC135050.1, YKT6, ERC1, SERPINB6, NOP10, KCNF1, EZH1, FNIP2, ABTB2, LINC02932, NDST1, TTC23, AC008060.2, CHRNA7, TAX1BP1-AS1, AC025773.1, CFTR, RALYL, RPL32, RNF216, ADRA2B, RITA1, CYB5R4, PIGN, SH3TC2,
TMBIM1, AL359915.1, SNORD101, NCAPH2, LARP7, TXNRD2, ENSG00000250728, SERINC2, GNB5, MCM4, XRN1, MAGI2, H4C4, ENSG00000256482, ENSG00000188365, ZC3H7B, ENSG00000197099, VWF, IFITM3, LGR4, DBN1, AL158069.1, CREBBP, RNU6-1298P, DENND2B,
CASTOR3P, ENSG00000230080, SH2B3, STX5, RIPPLY1, SERPINA11, TRAPPC9, ISG20, RALY, CHD2, LDC1P, MSH6, ENSG00000267662, AC018730.1, LOC101928499, THBS3, DNAH9, DAAM1, KRT8, DERA, TMEM63B, RPL8, MYO3B-AS1, ENSG00000279569, PIK3R6,
CCDC92, ENSG00000237670, WBP2, LOC112267969, AP003969.1, SNW1, LAPTM4B, RBMS3, AP005202.1, PXDN, ETNPPL, SPAG7, LINC01149, NDP, ENSG00000266441, DSE, MUC7, CCN2, CLN5, TSC22D3, Z83851.1, ENSG00000268620, POGLUT3, SERPINF1, AL596247.1

Factor: FOXH1 (forkhead box H1)
